Gene list: negative regulation of smooth muscle cell differentiation
Species: Homo sapiens
Database: Harmonizome dataset GO Biological Process Annotations
Description: Any process that stops, prevents, or reduces the frequency, rate or extent of smooth muscle cell differentiation. (Gene Ontology, GO_0051151)
Link: http://amigo.geneontology.org/amigo/term/GO:0051151
Set type: biological process
Association: gene-biological process associations from curated gene annotations
Measurement: association by literature curation

Genes (7):
- ANKRD17 (ankyrin repeat domain 17)
- EREG (epiregulin)
- FOXO4 (forkhead box O4)
- HEY2 (hes related family bHLH transcription factor with YRPW motif 2)
- MED28 (mediator complex subunit 28)
- PRDM6 (PR/SET domain 6)
- SHH (sonic hedgehog signaling molecule)
